GO term: 3-oxoacyl-[acyl-carrier-protein] synthase activity
Species: Pseudomonas aeruginosa PAO1
Database: Gene Ontology annotations
Description: Catalysis of the reaction: acyl-[acyl-carrier protein] + malonyl-[acyl-carrier protein] = 3-oxoacyl-[acyl-carrier protein] + CO2 + [acyl-carrier protein].
Identifier: GO:0004315
Synonyms: 3-oxoacyl-[acyl-carrier protein] synthase activity; 3-oxoacyl-ACP synthase activity; ketoacyl-ACP synthase activity
Parent terms: is a acyltransferase activity, transferring groups other than amino-acyl groups
Aspect: molecular function
Evidence codes: IBA biological aspect of ancestor; IEA electronic annotation

Genes annotated directly (4):
- PA5174 (beta-ketoacyl synthase): enables, IBA
- fabF2 (3-oxoacyl-ACP synthase): enables, IEA; IBA
- fabF1 (3-oxoacyl-ACP synthase): enables, IEA; IBA
- fabB (3-oxoacyl-ACP synthase): enables, IEA; IBA

Genes annotated directly: enables, IEA (4):
pqsD PA3286 pqsC fabH
